Organism: Mus musculus
Source: MSigDB 2026.2.Mm, GO biological process

Members (29):
Tnfaip3, Oas1a, Znrf1, Oas1h, Ptpn22, Trim3, Peli1, Oas1c, Rftn1, Ubqln1, F2rl1, Havcr2, Hcfc2, Wdfy1, Unc93b1, Tnf, Cd86, Oas1d, Src, Rnf170, Irf1, Scimp, Irf2, Tnip2, Oas1e,
Oas1f, Tirap, Tlr3, Ticam1

Gene list: GOBP_TOLL_LIKE_RECEPTOR_3_SIGNALING_PATHWAY
toll-like receptor 3 signaling pathway
Exact source: GO:0034138
